Gene list: Hypoaldosteronism
Species: Homo sapiens
Database: Enrichr library Rare Diseases AutoRIF Gene Lists
Set type: genes associated with a disease
Resource: https://amp.pharm.mssm.edu/geneshot/

Genes (49):
ACE, ADM, AFP, ANG, ARC, AVP, BAD, BID, CRH, CUL3, CYP11A1, CYP11B1, CYP11B2, CYP17A1, DAO, DMPK, EGFR, EIF2AK3, GAN, HP, HSD11B2, IDE, IHH, INS, NR0B1,
NR3C2, NUCLEOLIN, PAH, PAM, PGF, POMC, PRL, PTGS2, PTH, REN, SCNN1A, SCNN1B, SCNN1G, SHH, SLC12A2, SLC12A3, SLC4A4, SLC4A5, SLC4A7, SRI, TNF, TNN, WNK1, WNK4
